Organism: Homo sapiens
Source: MSigDB 2026.2.Hs, GO cellular component

Members (111):
AQR, BCAS2, BUD13, BUD31, CACTIN, CASC3, CCDC12, CDC40, CDC5L, CIRSR, CRNKL1, CWC15, CWC22, CWC25, CWC27, DDX42, DDX46, DHX15, DHX16, DHX38, DHX8, EFTUD2, EIF4A3, FAM32A, FRG1,
GCFC2, HTATSF1, IK, ISY1, KIN, LSM2, LSM3, LSM4, LSM5, LSM6, LSM7, LSM8, LUC7L, LUC7L2, LUC7L3, MAGOH, MAGOHB, MFAP1, NKAP, PHF5A, PLRG1, PPIE, PPIL1, PPIL2, PPIL4,
PPWD1, PRKRIP1, PRPF18, PRPF19, PRPF3, PRPF31, PRPF38A, PRPF39, PRPF4, PRPF40A, PRPF40B, PRPF6, PRPF8, PSME3IP1, RBM22, RBM8A, RBMX2, RNF113A, RNF113B, SART1, SF3A1, SF3A2, SF3A3, SF3B1, SF3B2,
SF3B3, SF3B4, SF3B5, SF3B6, SLU7, SMU1, SNIP1, SNRNP200, SNRNP40, SNRNP70, SNRPA1, SNRPB, SNRPB2, SNRPC, SNRPD1, SNRPD2, SNRPD3, SNRPE, SNRPF, SNRPG, SNRPGP15, SNRPN, SNU13, SNW1, SRRM1,
SRRM2, SYF2, TFIP11, TXNL4A, U2AF2, WBP4, WDR70, XAB2, YJU2, YJU2B, ZMAT2

Gene set: GOCC_U2_TYPE_SPLICEOSOMAL_COMPLEX
U2-type spliceosomal complex
Exact source: GO:0005684
